Organism: Saccharomyces cerevisiae S288C
Source: Gene Ontology annotations
Aspect: molecular function
Evidence codes: IEA electronic annotation

Genes annotated directly (1):
- DGK1: enables, IEA

GO term: ATP-dependent diacylglycerol kinase activity
Catalysis of the reaction: a 1,2-diacyl-sn-glycerol + ATP = a 1,2-diacyl-sn-glycero-3-phosphate + ADP + H+.
Identifier: GO:0004143
Synonyms: diacylglycerol kinase activity (ATP)
Parent terms: is a lipid kinase activity; is a phosphotransferase activity, alcohol group as acceptor
